regulation of female receptivity, post-mating (GO:0046008)
Drosophila melanogaster, FlyEnrichr library GO Biological Process 2018

Set type: genes annotated to a Gene Ontology biological process

Genes (22):
- sra (sarah)
- frma (fra mauro)
- Acp36DE (Accessory gland protein 36DE)
- aqrs (aquarius)
- SP (Sex Peptide)
- lectin-46Cb (lectin-46Cb)
- CG17575 (uncharacterized protein)
- Dup99B (Ductus ejaculatorius peptide 99B)
- EbpII (Ejaculatory bulb protein II)
- Acp32CD (Accessory gland protein 32CD)
- Est-6 (Esterase 6)
- Acp98AB (Accessory gland protein 98AB)
- hdly (hadley)
- CG9997 (uncharacterized protein)
- antr (antares)
- lectin-46Ca (lectin-46Ca)
- Sems (Seminase)
- SPR (Sex peptide receptor)
- Acp33A (Accessory gland-specific peptide 33A)
- egh (egghead)
- intr (intrepid)
- Esp (Epidermal stripes and patches)
